# Epidermodysplasia Verruciformis

Organism: Homo sapiens
Source: DisGeNET, curated associations
Class: Neoplastic Process

Associated genes (5):
- TMC6 (transmembrane channel like 6): score 0.80; CTD, GENOMICS_ENGLAND, ORPHANET; 1 papers
- TMC8 (transmembrane channel like 8): score 0.60; GENOMICS_ENGLAND, ORPHANET; 1 papers
- RHOH (ras homolog family member H): score 0.32; GENOMICS_ENGLAND; 1 papers
- IL7 (interleukin 7): score 0.31; ORPHANET; 1 papers
- CIB1 (calcium and integrin binding 1): score 0.31; ORPHANET; 1 papers

UMLS: C0014522
